Relations of Homo sapiens CRISP1 in curated interaction databases, through Pathway Commons

CRISP1 interacts with ABCA2 (BioGRID) [PMID 33961781].